Organism: Homo sapiens
Source: ChEA3 tissue library, circulatory
Content: genes co-expressed with the factor in samples of this tissue

Co-expressed genes (300):
NUP133, TARS1, ZSCAN20, ZNF473, AL109923.1, ZNF816, PMS2P3, ZNF263, CAMSAP1, SLC2A3P4, MTOR, PARD3, TRIT1, KRT8P39, ANKRD27, CHD8, KBTBD4, XRN2, ZNF45, TTI1, TFIP11, EIF3B, ASCC3, ZNF256, ZNF845,
ZNF410, ZNF778, RP11-745A24.1, DIDO1, ZW10, THOC5, TYW1, PANK2, ZNF112, CDYL, ZNF443, URB2, ERCC8, ICE1, PDCD11, CCT5, AMBRA1, GJB7, INTS10, TBC1D14, SNAP47, NLE1, AXIN1, JAK1, ABCF2,
ZNF79, CHD1L, RP11-635N19.2, ATMIN, TRIO, GCN1, NUP205, RPUSD2, UBE3C, POT1, DDX23, AC096949.1, ZFP64, RP11-98J23.2, TSR1, UBL4A, YARS2, CCT3, DHX40, MRGBP, FASTKD4, DHX8, UBC, DYNC1H1, HEATR1,
ZNF343, CHMP7, DDB1, PWP1, DHX35, NUP93, MKRN1, TRIP12, GCC1, EEF1D, FSBP, TUBB3, SARS1, BRPF1, ZNF132, MAD1L1, EXOC3, WDR75, INTS4, FERRY3, EIF4A1, MYO19, RBM19, TUBB1, DHX38,
CLPTM1L, VPS16, SF3B3, RIPK1, ZSCAN21, WDR46, POLR1B, ESYT1, GRIN3A, CNTF, IARS1, RP11-381E24.4, ACP4, LENEP, NARS2, RNF20, TP53BP1, ELP1, KLHL11, CTC-455F18.3, DHX16, TRIM27, MAPKAP1, WDR38, CC2D1B,
POLR3C, NUP88, CRNKL1, ATR, DHX32, RNF133, CLTC, RUVBL2, ZFP69, RUVBL1, KRT18P31, ZNF77, CLPB, TP53TG5, ZNF416, SDHA, AC092835.2, KRT8P33, ECPAS, ANAPC1, CH507-9B2.5, RP11-673C5.1, FREY1, EFL1, CCT2,
ZDHHC23, KANSL2, SMG1P6, CUL4A, CTD-2331H12.8, USP9X, AHNAK2, GTF3C1, ADSL, PRPF4, HMGN4, NBAS, USP5, ARHGEF18, PCGF1, AC130709.1, EIF3D, RP11-1070B7.3, KARS1, DDX31, NPM3, PIK3R4, MARS1, RBM15, HSPA9,
PRPSAP2, DDI2, HEATR3, FTSJ3, TRIM17, ZNF180, AIMP2, TYW2, RP11-1415C14.3, ARFGEF2, ANKRD61, DNAJC5, ZNF222, RARS1, PRMT1, ZSCAN25, DDX55, WDR35, AARS1, SART3, BCAR3, RPS6KC1, AC005042.2, NGRN, KLHL18,
TRIM11, BMS1, MIP, TXLNA, SMURF1, ENO1, IFT70A, CUL1, ZNF860, UTP20, CKAP5, TRIM32, C1QBP, CSTF2, TRAPPC11, GRK6, ZNF627, CDCA4P4, NOC2L, ZFYVE9, ATG101, PHB1P6, TRIM7, CAND1, ZNF749,
CHCHD3, NUP155, ZNF839, PAIP1, TUBGCP5, USP19, RPEP1, LARS1, NUP98, RP11-12A20.4, H2BC12L, ABCC4, RBM10, CYC1, ATP1B1P1, MRM3, ACTR8, RP11-46A10.6, PDCD2L, PRMT7, DNAAF11, CLIP2, RHPN2, GPRIN1, ZNF805,
TUBGCP2, ETF1, HARS2, EARS2, TOP1MT, ALKBH1, TRAPPC8, SLC25A1P5, POMGNT2, TAF2, PES1, HECTD1, RP11-445J14.1, FLNA, ACTG1P3, ANKS3, ZNF16, IPO4, HSPA14, RBM45, CLXN, DDX10, ZNF613, UQCRC1, PLEKHG7,
ZNF625, TCF20, ABCC11, RUFY1, MSH6, SACS, DPRXP1, PPIHP1, BRMS1, EIF3C, BBS12, SPR, SMG8, AARS2, PJA1, RPS3P2, SMG1P5, STRIP1, CCT7, TNIP2, SPATA2L, RP11-598P20.3, DNAJA3, CHST10, PLK2

Transcription factor: ZKSCAN5 (zinc finger with KRAB and SCAN domains 5)
